# mmu-miR-5126

Organism: Mus musculus
Source: Enrichr library TargetScan microRNA 2017
Set type: predicted targets of a microRNA
Resource: http://www.targetscan.org/

Genes (203):
Tbx2, Shf, Usf3, Kcnk12, Pik3cd, Wasf3, Fam222a, Dlg3, Igf1r, Ttbk1, Anks1, Flrt1, Slc24a3, KRTAP4-4, Iqce, Dus4l, Hoxb8, Tfap2c, Pmp22, Guca1a, Lag3, Dennd1b, Junb, Uggt1, Slc6a9,
Dll1, Wipf2, Plekhm1, Pde8b, Aph1a, Agpat2, Mmp15, Pdk3, Mov10, Vgf, Ift52, Slc36a1, Habp2, Ca10, Pax2, Ntng2, C15ORF41, Tnrc18, Rps6ka4, Cd4, Fam220a, Sertad2, Cntn2, Slc25a1, Flt1,
Depdc1b, Nup50, Vcpkmt, Foxn3, Sall1, Plxnb2, Jph3, Angel1, Lratd1, Plxnb1, Emc8, Jade2, Wdtc1, Sbds, Plppr2, Gadd45b, Cbln1, Nptx1, Scn4a, Sgsm2, Celf2, Szt2, Slc11a2, Hcn2, Ciao3,
Fabp3, Hes5, Ccdc71l, Casz1, Fbxl7, Bin2, Ado, CYP4F22, Apcdd1, Cspg4, Magi2, Plekha5, Pou3f1, Etv6, Trarg1, Slc22a23, Prrc2b, Trabd, Rora, Dlgap3, Sp5, Atp2b4, Rnf126, Ip6k1, Socs4,
Draxin, Anxa6, Ngef, Ube2ql1, Galnt10, C12ORF75, Hsbp1, Tgfb1, Mpp2, Atxn1, Mid1ip1, Adamts3, Bbc3, Sema6c, Tfap2a, Nedd4l, Tbx1, Scmh1, Abhd4, Stx6, Syt14, Ptma, Iqsec1, Amotl1, Epcam,
Aplf, Sec24a, Golga7, Chd4, Lbx1, Neurog1, Ttc7b, Npat, Gprin1, Foxe3, Hipk2, Cplx1, Dicer1, Fosb, Prdm6, Ctdspl, Ccdc85c, Kdm6b, Rnf144a, Csrnp3, Wwc1, Cxcl12, Otp, Cux1, Klc1,
Grap, Zfp532, Map1b, Arb2a, Camk2n2, Agpat3, N4bp1, Igsf21, Cdhr5, Nfix, Spef1, Camk2g, Crtc1, Rab11fip4, Mier2, Spred2, Clybl, Mapk1, Tbr1, Rpl28, Celf4, Nsf, Glg1, Hoxc13, Dgke,
Brpf3, Ctdsp2, Dexi, Vstm2l, Pkp4, Tmem201, LINC01465, Nkx2-3, Satb2, Spatc1l, Rbm19, Rps6ka2, Caly, Srf, Cops9, Pfn3, Wnt7a, Arih2, Cebpd, Gtf2e1, Ppp2r5c, Slc25a38, Ankrd50, Foxp1, Zcchc14,
Trim45, Kctd17, Bmp6
